Disease: Wallerian Degeneration
Species: Rattus norvegicus
Database: Rat Genome Database disease ontology annotations
Description: Degeneration of distal aspects of a nerve axon following injury to the cell body or proximal portion of the axon. The process is characterized by fragmentation of the axon and its MYELIN SHEATH.
Identifier: DOID:9002498
Parent terms: is a Nerve Degeneration
Evidence codes: IEP expression pattern; ISO sequence orthology

Genes annotated directly (25):
- Ccar2 (cell cycle and apoptosis regulator 2): ISO from CTD PMID:24252177
- Erbb2 (erb-b2 receptor tyrosine kinase 2): IEP PMID:9030624
- Erbb3 (erb-b2 receptor tyrosine kinase 3): IEP PMID:9030624
- Fcgr2a (Fc gamma receptor 2A): IEP PMID:1533683
- Il18 (interleukin 18): IEP PMID:11494369
- Mag (myelin-associated glycoprotein): IEP PMID:12730963
- Nefh (neurofilament heavy chain): IEP PMID:10646539
- Nefl (neurofilament light chain): IEP PMID:10646539
- Nefm (neurofilament medium chain): IEP PMID:10646539
- Nf1 (neurofibromin 1): IEP PMID:8847098
- Nmnat1 (nicotinamide nucleotide adenylyltransferase 1): ISO from CTD PMID:27822499
- Npy1r (neuropeptide Y receptor Y1): IEP PMID:10320723
- Pgf (placental growth factor): ISO PMID:21264946
- Pla2g4a (phospholipase A2 group 4A): IEP PMID:14664823; ISO PMID:18718965
- Pla2g6 (phospholipase A2 group VI): ISO PMID:18718965
- Rxra (retinoid X receptor alpha): IEP PMID:16782282
- Sirt1 (sirtuin 1): ISO from CTD PMID:24252177
- Srsf3 (serine and arginine rich splicing factor 3): IEP PMID:8568916
- Tgfb1 (transforming growth factor, beta 1): IEP PMID:14997937
- Tgfb2 (transforming growth factor, beta 2): IEP PMID:14997937
- Timp2 (TIMP metallopeptidase inhibitor 2): IEP PMID:16683235
- Timp3 (TIMP metallopeptidase inhibitor 3): IEP PMID:16683235
- Tlr2 (toll-like receptor 2): ISO PMID:18003835
- Tlr4 (toll-like receptor 4): ISO PMID:18003835
- Ube4b (ubiquitination factor E4B): ISO from CTD PMID:27822499
